MYB33 (AT5G06100) (part 5 of 5)
Arabidopsis thaliana, AGRIS AtRegNet

DAP-seq targets, PMID 27203113, continued:
AT1G09920, AT5G01440, AT2G28620, AT2G04460, AT1G25260, AT2G35945, AT5G09795, AT1G06380, AT5G28810, AT3G42786, BBX15, AT5G24340, AT1G55700, AT4G04957, BGLU45, ASG1, AT1G35537, AT4G36520, AT3G43660, AT5G18360, AT4G33700, GATL5, HAM4, BIM3, AT4G20880,
AT5G33410, AT1G64450, BGAL9, COR47, AT5G66550, AT5G24080, AT5G43020, AT5G33390, AT2G24040, CPK24, AT3G27360, AT5G35170, PAB8, AT5G54520, CLC-D, 5PTASE13, AT2G15292, AT5G28560, AT1G52470, AT5G63145, YUC11, RABA1d, AT5G26286, GGP3, AT4G31480,
AT4G34750, AT1G66650, TTL4, HSP60-3A, UGT73B2, FRD3, AT3G46990, AT1G25320, AT3G57160, AT2G44600, AT3G32896, AT3G22230, AT5G48385, AT4G02800, RAE1, ARO1, AT3G43970, LRL2, AT4G36790, AT1G19200, AT2G17960, AT4G39600, NF-YC5, HK2, AT2G27440,
SHP1, AT5G22590, AT3G29255, AT1G71870, AT5G15240, AT1G12230, LOX6, AT5G43535, DSS1(V), AT2G39590, MKK3, AT5G25430, AT3G17050, VTC2, MSRB2, AT4G12160, GAUT1, AT2G05680, CYP705A1, MOS6, AT4G31660, CRK28, AT1G35290, AT1G79540, AT2G24645,
AT1G74330, XBAT33, ALY4, AT3G61770, CPI1, AT1G57760, AT5G16460, ERD2B, HB17, AT2G16310, AT1G19485, AT1G47940, AT1G50140, AT3G28310, AT5G41900, AT4G35750, AT2G33655, VDAC3, GDH1, PME1, FLS6, UGT74D1, MEA, UGT72E1, ATCSLC08,
AT5G55870, AT1G45120, UBP16, AT3G01300, AT4G24973, AT5G41830, AT3G15520, AT1G73390, REV3, AT4G28080, KELP, HSD3, PES1, AT2G23820, NP2, LBD39, XPO1A, VSR2, AHP5, FT, AT1G07990, AT2G11030, AT3G10430, AT1G32700, AT5G44582,
NDR1, AT1G52140, AT1G51370, LCR44, AT1G18270, ADK, AT5G42445, PIRL8, MGT10, PAP24, PTB2, AT3G55640, RID2, AT1G50450, SOS1, RPF3, ICK3, AT1G64295, AT5G41320, MP, AT1G33170, AT3G28260, SRF2, AT5G51055, ALATS,
PP2-B11, RNEE/G, AT1G61260, AT3G14560, AT1G60840, AT5G49750, PBE1, AT3G25030, AT1G69981, PAP23, KCS10, SWEET3, AT1G16500, KEA2, AT1G71250, CID11, AT5G60750, CNGC13, AT1G08610, AT5G45210, AT5G14130, AT3G50570, GA20OX5, AT4G11175, AT2G32240,
RAC2, AT2G41550, AT5G43770, OSB3, AT5G11410, NGA1, SPPL4, AT2G05970, AT2G41000, ZIP11, PFA-DSP2, AT1G15190, CCB3, AT1G80970, EC1.4, AT5G18260, AT5G67090, AT3G05230, AT4G03540, AT1G08440, AT3G22136, AT1G42390, AT1G64140, AT1G66940, AT5G27700,
AT3G59052, AT1G10747, GATA6, MDO1, AT5G49500, GA1, AT3G14240, AT1G11905, AT4G17240, AT1G42924, AT1G08110, AT3G56310, RBCS2B, GAE2, D2HGDH, AT5G22810, AT4G10480, AT1G70780, PUP3, OTP81, FRA8, AT3G13590, AtMYB103, AT5G41770, AT3G03626,
AT1G70400, AT5G01460, AT1G67325, AT1G19396, AT5G59080, CYCT1;1, AT3G51370, BRS1, AT3G03040, AT2G39650, NRAMP5, CHX23, AT2G43260, AT4G38690, UGE3, AT1G64680, CRK24, AT1G11265, MLO12, RLP52, IRE1-1, SPL15, ASN2, AT1G29670, AT3G58590,
AP4.3A, AT5G20820, AT3G25700, AT5G59350, AT1G77100, AT2G16940, AT1G33810, AT3G51990, BGLU17, AT5G01445, SRF4, NIP1, AT3G09140, AT4G03115, AT5G51030, AT3G08630, AT2G18820, AT4G36945, AT3G15359, PLP6, AT1G45231, CMPG2, AT4G37570, AT3G30250, EDA2,
AT5G62130, DAR2, CS26, AT1G03670, PDX2, NSH4, MCA1, YSL3, AT3G24130, PUP19, AT2G47115, AT4G18840, AT1G80220, AT3G15570, AT4G18820, AT5G38610, AT4G01455, AT3G60520, LTPG2, AT3G47000, AT5G10946, AT5G64640, NTRA, AT4G32480, AT5G23850,
AT5G22080, AT2G42470, AT5G44875, AT4G26580, AT3G55780, AT4G26620, AT3G27884, NAC103, AT1G28815, KEA1, AT5G52415, AT2G18420, AT5G45360, RLP14, ELF8, AT1G48090, AT1G68260, AT3G17800, AGG3, SP1L5, XLG2, TRM31, LTA2, AT5G24130, KCS15,
AT4G22320, AT3G14260, PUP18, AT1G62914, ANX2, AT5G54830, ABCB6, DME, AT2G13118, AT2G19750, AT5G63170, AT3G49050, ALF4, AT1G30060, ATPC2, ATE2F2, AT1G77682, AT5G47000, ARI7, AT5G07020, AT1G67420, AT4G22490, AT1G64150, ARF1, AT2G21655,
AT1G22960, ETT, AT3G15604, AT2G36570, KT5, CYP715A1, AT1G33370, AT5G65609, GTE8, AT2G04310, AT3G44780, ESP, NF-YA6, AT5G46595, NAC010, AT4G22265, AT2G22600, AT3G28720, ZCF125, AT5G25940, AT3G56370, AT1G07119, AT1G45000, ARGAH1, HSP93-III,
AT1G20370, AT2G36430, AT4G29650, AT5G26090, AT1G66880, AT5G12350, MIR405d, AT3G10470, AT1G25422, AT4G18255, AT3G19184, AT1G10280, UBQ12, TMK1, AAP5, AT2G40230, AT1G55410, AT5G46910, HVT1, AT3G03920, AT3G56760, AT3G12460, NADP-ME4, GCT, AT5G20260,
EXT10, MHK, AT2G33300, CAO, UBP24, AT4G32140, AT3G23330, MSH6, AT5G11750, AT3G06660, AGK2, AT3G03240, AT5G41491, MEF29, AT5G61190, CDPK1, COBL2, AT1G03030, scpl44, MGD2, AT2G20470, AT3G42630, AT1G66690, AT5G27460, ORC5,
AT2G28720, AT1G33450, AT1G08900, ATVPS33, DAA1, AT3G29070, AT3G47030, AT1G33900, AT3G47040, AT4G09790, AT1G09680, AT2G18480, SCI1, AT1G47770, SEC8, AT4G18250, AT4G16500, AT1G08580, AT3G58060, AT3G46280, AT3G28412, AT5G48480, AT3G06545, AT5G09560, AT4G03113,
AT2G25730, AT4G01730, AT1G31840, AT2G26450, MRH2, AT3G52220, RECQI1, AT2G13850, AT5G22870, UVH1, OTP80, AT4G02480, AT5G53570, LRB3, ZML2, AT1G67570, AT1G78450, EM1, AT1G70010, AT2G01790, CLE7, MSRB9, AT1G05240, UBC27, GLYI4,
AT3G44326, AT1G74370, RLP57, IQD30, AT1G67060, AT4G10260, AT5G48460, AT1G06480, emb1441, AT5G27800, AT1G19190, AT2G34670, PMSR1, ILR2, RBL2, PLA-I{beta]2, AT1G34418, AT4G39360, AT1G78820, UGT75B1, ftsh7, HEMG2, AT1G67010, AT5G54130, AT1G57710,
AT1G56210, AT4G04630, AT2G23780, AT5G37795, AT1G36680, SNRK2.10, MIR864, AT5G58810, AT4G06600, AT3G04840, AT3G26390, FIP1, AT1G34630, AT2G31460, AGP30, CYP78A7, AT4G33080, PMDH2, AT5G40020, AT3G57854, TDX, AT3G29680, AT4G32020, AT1G19650, AT1G21930,
TOPP2, AT1G31720, AT5G55720, AT2G03610, ASP1, RAP74, iPGAM2, AT3G27150, AT1G13630, AT1G02760, AT1G16670, AT1G22510, EMB2271, AGAL1, AT3G57170, AT5G37476, NIK1, AT4G11940, MIR319a, MAP70-3, CLPP6, AT2G14110, AT1G62410, AT5G49540, CZF1,
PUX4, AT3G63006, CBL, AT3G36659, AT1G28390, AT5G11820, AT2G44175, AT3G32917, TOR, AT3G53330, AT2G03932, PUM14, AT2G32710, LAC11, CRK10, AT3G29185, AT2G33960, NET1A, AT2G37660, AT1G34320, RECQSIM, AT3G12830, AT2G09795, BZIP53, AT5G01225,
AT5G39471, AT5G02725, LBD18, AT1G34740, COR413-PM2, PPI2, SUVH5, AT1G72410, AT2G43261, AT1G02030, ACS5, SRX, AT3G54750, AT3G10210, PMP, AT2G45840, AT5G15400, AT1G32120, AT1G21800, AT2G19850, AT1G52190, WRKY46, FBW2, MEF22, AT1G49975,
AT3G15548, DiT2.2, AT1G09245, TRM14, AT3G53740, AT1G52347, AT5G36210, AT1G05140, AT5G49600, AT1G52565, MBD13, AT2G37800, APK1A, AT5G41940, AT1G11990, GAE6, SRC2, ZW18, TOE2, AT1G66930, AT1G27860, AT5G16740, AT2G11165, AT4G10955, CPUORF47,
CPK15, AT2G27080, AT5G44220, AT1G09320, AT4G05460, AT4G02400, AT4G10290, LCD, AT1G07920, AT1G53600, ABCI7, AT3G62040, TBL8, AT3G13560, AT1G54010, UVH6, AT1G48780, Phox4, HPT1, AT1G63720, AT2G23690, AT5G41140, AT2G33847, AT1G51410, NAC016,
AT3G42148, AT5G59610, CPSF30, AT2G25310, EMB2369, AT4G32390, AT1G65830, PUM5, AT3G18880, AT4G16790, AT4G08450, NAC052, MGT9, AT4G08692, AT3G12860, AT3G24150, AT1G22065, NLP1, AT5G37360, AT1G13910, SAUR15, UBP25, PDC2, AT5G37210, CYP81F2,
AT1G60150, NPC4, KEU, AT5G02580, CXIP1, LEA7, AT3G03350, AT2G26380, AT5G35830, AT3G30280, AT3G47240, HAP13, AT4G09432, AT3G54240, SPDS2, NIK2, AT4G12334, AT3G44590, CDSP32, AT5G60250, AT1G19210, NAC090, LAP1, AT3G20460, AT2G03010,
AT2G39910, AT2G23171, AT4G24025, AT5G20120, AT1G63520, PCFS4, WOX5, AT1G44020, AT5G16453, AT1G52390, AT4G03935, TIM23-3, ATG10, IP5PII, AT3G46310, AT1G66710, AT1G17340, AT2G31140, AT1G08950, MPK19, AT1G26911, AT2G32050, AT5G45715, GT18, J11,
AT5G56310, AT1G67250, AT5G62510, TPR13, AT5G65240, AT5G44500, AT3G14330, AT2G30150, AT3G04970, AT1G26550, AT5G63180, EOL2, AT1G28070, AT2G36632, SSL3, AT5G52390, AT5G17847, AT1G32520, AT4G00305, TIP5;1, AT1G59970, AT1G27990, RALFL32, HTA10, GTE7,
AT1G26740, AT1G47780, AT4G10370, CRT1a, UGT78D1, AT4G15620, AT3G07870, AT5G17930, AT1G32970, PYL5, AT1G19110, AT2G13430, AT2G11870, WRKY4, AT5G23280, NDT2, AT3G03290, CRK2, AT4G08720, AT3G54940, scpl46, AT2G31850, IDD14, AT1G30250, TBP1,
AT5G19900, AT1G53970, GGPS2, MBD4, PEX1, AT1G69980, HB28, AT5G26690, AT2G20050, AT1G19980, PSD1, AT1G73970, AT2G04020, MFDX2, MPK6, RGXT3, emb1381, SLY2, AT2G17760, Prx37, AT5G44350, AT4G10800, BAM7, CASP, AT1G42440,
AT1G78330, AT2G31110, AT4G12450, CHX20, AT1G75560, HB-1, SHL1, AT2G41730, AT5G01470, PIP1;4, AT1G60590, WUS, AT5G56120, AT2G21680, AT4G02110, CYP97B3, AT5G07170, AT3G26990, AT3G28923, AT2G41980, AT1G71110, FLA20, AGL78, AT2G43150, GolS4,
AT4G20840, AT1G17640, AT4G08570, WRI4, AT1G68240, LEA3, AT1G60240, CALS5, EXPA11, AT4G16720, AT1G45248, AT3G62499, AT4G22754, AT5G28010, TAA1, NHL2, AT4G20790, AT3G61270, AT2G27790, AT5G19230, PP2AA3, AT2G34700, OZF2, AT4G15050, QRT3,
CYP71B30P, AT1G69526, AT4G21660, AT5G60460, AT5G25210, AT5G40880, EMB1075, AT1G75920, AT1G72141, AT3G57940, AT2G47150, AT3G29773, BXL1, DHNAT1, AT5G60320, NRT1:2, AT5G08430, USP, GAMMA CA2, AT5G23590, AT4G36268, IDD16, AT1G75580, AT4G10420, TAR1,
PME38, AT2G12408, AT2G28490, APO2, AT5G24250, AT1G28040, AT5G52690, SS3, RCE1, PP2-B5, AT3G45760, AT2G38780, LSM3A, CSLE1, AOAT2, AT4G02310, AT5G59660, AT1G72070, PIP2B, ARABIDILLO-2, AT4G22120, AT4G36050, LPAT4, AT4G29030, AT5G04090,
RLP19, AT1G69140, AT4G16580, AT1G79950, AT5G14690, NADK3, AT3G04350, AT3G22240, AT3G26530, AT3G15530, BMY2, AT3G58450, PSD3, OFP3, WRKY70, SPT16, GATL3, AT5G16300, AT5G37750, CXE18, AT5G31804, MYB3R-5, AT1G44810, PLP4, AT2G37120,
ABO1, CPN60A, AT5G24620, AT1G31093, AT5G58390, ATAUX2-11, AT1G62550, AT2G23330, AT3G11230, ELF5A-1, AT1G35745, BOP2, BPM6, PEX4, AT4G08250, AT4G36010, AT1G14910, KCS6, TAP38, CAMS1, SRS3, AT3G60961, LARP1c, PAO3, CEL2,
AT1G31835, AT1G15120, CAM3, AT3G53668, GIK, AT1G43770, MYB3R2, AT2G46787, CEV1, AT3G29690, EHD1, AT5G03970, MYB23, AGO6, AT5G43403, AT2G23060, AT4G17800, AT1G63470, AT5G31412, GATA17, AtSec20, AT1G23890, HEXO3, VHA-E2, AT5G25860,
AT3G13680, AT3G47800, ERF-1, CYP707A2, NADK1, AT5G01020, AT2G40081, OTS2, AT4G14020, NRPB8A, AT5G47070, SWEET11, AT2G26850, AT5G25490, TIC110, LARP1a, HDG3, CHR18, SIB1, AT2G25030, AT5G62720, AT5G49260, AT4G15885, AT2G37150, AT2G35420,
AAE5, AT1G75880, NF-YC12, WRKY48, AT5G02025, AT1G35780, AT5G50136, AT1G07550, AT3G51930, AT5G51570, PID2, AT5G08520, LAP6, CTF2B, AT5G58750, PRXIIF, AT4G20115, AT3G51350, AT3G32240, AT1G78860, PFK3, AT4G09670, AT5G35353, RbcX1, scpl23,
AT4G33820, ArRABA1h, AT3G14860, BAG5, AT1G53690, AT1G45688, BIK1, TUA2, TPC1, AT3G51390, APRL6, AT4G37022, AT1G78070, NAC041, AT5G39895, CAC2, ALY3, AT5G42670, LBD22, AT1G72130, AT3G43900, AT1G73490, AT2G24625, AT5G14920, AT1G35710,
XRI1, AT5G50011, AT1G50580, AT1G52415, AT1G51802, AT3G62529, ADA2A, FIS1B, AT4G22820, GLU1, ATK1, AMT1;2, AT5G10890, ERDL6, AT3G22100, AT1G21722, AT2G20330, AT5G59960, AT1G72500, AT5G38320, AT1G28780, TBL15, AT4G04940, AT4G05595, AT2G45720,
AT4G09580, AT5G40645, AT1G79570, AT3G53190, AT5G25475, AT1G29580, AT3G31068, AT2G30120, AT4G32342, DFD, AT3G22415, AT5G53030, G4, AT2G47560, AT5G09800, AT1G01640, AT5G22550, AT5G55340, CRU2, GUT15, AT3G10439, AT1G36060, AT4G36640, AT4G22730, AT4G02580,
AT5G55420, SEC10, AT4G08094, ERL2, AT3G27880, AT5G14720, AT2G35030, AT5G51195, AT4G23500, AT5G08600, ABCG13, AT3G05300, AT1G48590, AT3G21340, AT2G43445, AT3G59350, AT3G04960, AT1G29380, SCRL20, AT4G06502, CYP77A6, RTV1, DOT5, AT5G66720, AT1G54215,
WRKY58, HA2, HIR1, AT1G30880, NdhO, AT3G58280, AT3G53640, AT2G23755, AT5G26330, NF-YB3, AT4G05230, AT2G27160, scpl38, AT3G19120, AT4G12210, ABCG32, AT3G29037, AT5G08090, LHCB2.2, AT2G05160, AT4G20340, AT1G09483, KNAT4, PAH1, AT3G62520,
AT1G77880, AT1G67760, AT1G23350, PFA-DSP5, AT3G43546, AT5G01950, AT5G47940, AT1G05785, CRF6, AT3G43080, BOR5, MC4, AT5G28525, AHL18, AT3G55600, AT2G28690, AT2G06090, AT1G59710, JMJ14, LPA66, CUL4, AT1G69990, AT2G28710, UGT85A3, AT1G69572,
RACK1C_AT, AT3G45770, GATA9, AT3G10970, AT5G49960, AT5G16030, AT4G11230, EMB3113, AT1G43245, LRX3, AT2G16730, AT5G45760, AT2G32380, AT5G49220, AT3G60960, AT3G45230, INV-E, FOP1, AT5G10040, AT4G17000, PAP1, AT1G71680, AT5G43910, AT5G15995, AMS,
AT1G28870, AT3G29798, GLDP2, ATIM, CSDP1, RGF2, AT1G31130, AT1G78476, AT5G19210, AT5G44150, ALDH2B7, AT1G22470, RLK4, AT2G41060, AT5G66650, AT2G46940, CBL3, AT1G61600, AT3G11960, AT3G24610, AT1G48080, AT2G45810, AT5G19485, AT3G32021, AT3G42727,
PIL6, CYP76C6, UNE14, ACR3, CEL5, AT3G42434, IAA19, NAC073, GLOX1, LHT1, AT3G44700, AT5G12280, SUE4, PAP9, AT2G27590, AT1G54530, PUP6, AT5G05598, AT2G30670, AT1G29880, AKR2, AT5G50410, AGC1.5, AT1G10640, AT4G26055,
MIR846, PK3, AT3G43025, AT5G04170, AT4G23530, AT3G08670, FH6, HB24, MEF8S, AT3G31312, AT4G02450, AT2G07789, AT1G33600, AT1G30930, AMT2, AT2G45412, AT3G15890, AT4G21970, KNAT3, SPL10, AT5G15790, AT1G22250, AT3G03990, AT4G06630, AT2G14370,
RXF12, GPT2, QRT1, AT1G05291, AT4G10010, AT5G24430, AT3G22000, AT5G52820, TOM2A, AT3G13825, AT4G35610, AT3G47660, ckl12, CIPK1, SPDS1, GAMT1, AT3G49770, AT2G12500, MUG2, AT4G01330, AT4G39160, AT5G09880, AT1G62333, DOF2, AT1G74470,
AT1G46984, AT4G33560, PERK5, AT5G06040, SYCO ARATH, AT5G01075, AT5G23180, ZIFL1, PRORP2, AT4G28800, AT1G05840, AT1G33265, AT1G05577, AT3G29970, AT5G46960, CSY1, AT5G03775, VSP1, AT2G44430, AT2G43180, NFU5, AT3G57680, AT3G18950, RAC3, AT5G13655,
AT1G34300, PDS1, AT5G65535, GRP20, CAF1, AT2G27310, AT2G02630, NLM1, SNOR105, AT5G65030, UGT84A2, AT3G11310, MSH4, MUS81, AT4G27595, emb2076, AT1G43320, AT5G62580, AT5G40150, SCRL21, PPC1, AT5G30584, UMAMIT19, AT3G30733, AT2G33490,
ATP-PRT1, AT2G37220, MIR171c, AT1G14730, AT1G24575, RSL4, MIR844, AT1G43665, AT2G29065, AT4G29310, AT5G10730, AT3G61670, CYP78A5, GPAT5, FIO1, OTP87, SNF7.2, CAX6, AT2G36950, AT3G47940, AT1G12451, AT3G24790, AT4G15830, PRXCB, AT1G02590,
PHR1, AT3G25810, AT3G48840, AT3G21910, AT5G13140, AT4G18580, RLP22, GolS3, RECQ4B, AT3G28110, DCP5-L, NRT1.7, AT1G32460, AT4G33355, IPT3, CSLD2, scpl36, AT3G24840, AT2G19440, QS, AT1G09460, AT1G72110, AT4G16960, AT1G04040, HB4,
AT3G30300, NRT1.5, AT5G34828, AT1G08340, ABCB7, YUC1, AT2G30090, AT3G12910, ASA2, EB1B, AT5G10980, AT3G19920, AT1G30790, AT3G51400, RL6, AT5G60430, FOLB2, AT1G65900, AT1G65270, LUP1, AT5G50111, AL2, AT2G38920, AT5G42591, AT4G29020,
AT1G06240, AT5G41100, AT1G78922, AT2G12462, AT3G01810, AT2G28660, AT5G22050, emb1703, AT3G24530, AT1G64620, AT2G27180, AT4G04745, TYRDC, DAU2, FLS1, AT3G42178, CCB1, HDG1, AT3G02250, AT5G44820, NTT, AT1G12340, OBP1, GPP1, UCC1,
AT5G37420, AT5G54560, AT5G07360, AT1G65985, AT1G19690, AT4G09060, NIT2, CLT2, AT5G50830, AT3G50150, AT2G02061, AT5G47306, AT1G31430, AT2G27780, AT2G21830, HDA05, AT1G72950, AT5G27170, WAKL6, AT5G40690, AT1G23770, WRKY34, AT4G17483, AT5G64250, AT5G44690,
AT1G17430, AT5G20870, AT4G22214, AT2G24350, AT1G63340, AT1G42470, SCRM2, SBH2, AT3G62380, AT1G52825, AT1G25400, AT1G54110, SUVR5, AT1G30300, AT3G25870, AT3G01360, RHA1A, AT5G54660, AT1G53550, FLA11, AT4G32340, AGL75, MAPR4, AT2G36550, AT5G60760,
RLP12, AT4G35680, G3Pp4, AT3G22910, AT5G67150, AT1G32910, PMH1, AT1G31620, AT4G20310, TT10, AT1G14810, AT3G61820, AT1G21960, AT1G02610, AT1G29790, AT4G09316, CIPK23, CRK30, AT1G04985, AT1G68960, AT4G13990, PAP6, AT1G56540, RBL13, AT3G47680,
AT5G07150, EIN4, GAE1, AT4G12640, RTFL1, AT4G05280, OFP8, AT1G31990, AT2G24020, TAS3b, MMZ3, RAB8C, OTP85, AT5G04160, AT1G37000, AT2G03850, SNAP29, WAVH1, ASG8, AT1G04425, AT1G29730, AT4G23520, sks13, AT3G22022, AT1G07500,
AT3G28980, AT3G45673, AT5G58420, AT1G76185, AT5G49690, BSK3, AT1G13410, PHT1;3, PRPL28, PP2-A12, AT1G26730, AT4G03230, AT2G38690, PRORP3, AT2G16860, AT1G12320, AT1G18265, AT2G44510, AT5G48560, TIFY7, PWD, AT3G52550, NET1B, AT5G13200, AT1G14780,
AT1G14300, AT3G05940, NRT1.8, AT5G61680, AT5G23360, AT1G48330, AT2G42230, AT5G47430, AT3G07670, ChlAKR, AT3G06870, AT2G30020, AT3G07570, AT1G20800, CHX2, AT4G14805, AT1G18335, AT3G23172, PTB3, AT5G01150, AT1G31163, AT4G24760, AT1G14190, AT1G49590, AT1G65030,
AT3G21710, AT3G56680, AIG2, AT4G17440, WRKY33, AT3G15480, AT5G46300, GLY2, ZIP10, PERK1, KLCR2, CKS, AT1G30800, FHL, AT1G74770, AT2G38330, AT2G21300, AT5G06440, AT2G43120, AT5G01910, AT5G42350, FRS12, AT1G10417, LHT7, AT3G10116,
AT2G40008, SVL3, AT3G03272, AT2G38260, AT3G18930, AT4G29548, AT2G42130, WRKY66, SLD5, ATX2, CESA6, RLP11, NAC048, AT5G43310, AT1G77650, GH9B18, AGP7, AT3G11490, NQR, AT1G34590, AT4G23760, SAG20, PROPEP6, MYB25, AT1G55546,
UMAMIT44, NHO1, AT5G08480, AT5G31821, AT3G07930, BBX32, AT4G30230, AT3G60760, AT4G05556, AT3G22730, RGF7, AT1G68420, CSTF77, TUA5, AT1G35300, IMPA-9, RLP1, TLP1, AT5G64190, AT5G25451, ATPMEPCRB, AT2G32170, CAD9, CPK27, AT2G28570,
AT2G24560, FAR4, AT1G35830, AT4G08520, SNRK2.5, AT1G22910, AT1G20550, AT4G14720, AT1G07728, UBP1B, BRI1, BEN1, MIZ1, AT3G05760, ATSTE14B, AT2G20030, AT1G75360, AT3G47250, GPAT7, AT1G35760, AT1G12000, AT3G42714, MYB48, AT3G10540, AT3G03580,
AT4G14250, PMT2, AT4G23915, NCS1, PDLP7, AT3G51440, AT4G26170, ESC, AT4G09860, AT1G73510, GDH3, AT4G16141, HAK5, MYB117, AT1G20540, AT1G78930, PLIM2b, PPa6, AT5G17570, LCR67, AT3G20980, AT2G21530, HDG4, AT1G33740, CYP38,
AT1G28600, ARF8, AT5G23989, AT1G61610, AT1G14315, AT2G43500, BRG3, MAKR2, AT1G55928, AT4G17975, AT5G60990, AT5G56020, LrgB, TRM33, AT5G11340, CNGC5, AT5G38780, AT4G23610, AT5G19165, AT4G30097, EBF2, AT5G59770, AT5G27430, AT3G61962, AT2G38820,
MEMB11, AT3G18510, AT5G43930, HSP17.6II, AT2G14245, AT1G08165, AT1G70810, AT3G20820, AT2G10605, NIG1, AT5G26060, AT4G35430, AT5G66710, IAA14, UBP4, AT3G28780, AT3G21030, AT5G08500, OFP14, AT1G04560, AT1G01660, EDA25, AT2G36170, HVA22A, AT2G36470,
OFP2, AT5G24680, CIPK7, AT5G15620, SCRL7, AT5G67390, SEH1H, MIR171b, AT3G42950, AT4G11680, AT4G16146, AT1G12390, AtCDC48B, AT2G16460, AT1G53620, PERK15, AT5G06550, POK, AT3G56820, SK19, AT3G19690, AT2G10975, AT1G73900, CDC45, GASA2,
EDA36, AT1G74530, RSZ22, AT3G21937, ATBETAFRUCT4, AT5G03030, BRX-LIKE3, AT4G10410, VPS35A, EDA1, AT2G33170, EHB1, AT1G74460, GPX4, ABCI10, SAUR23, AT3G28530, AT2G32470, IREG3, AT1G21940, AT3G02740, AT2G11140, IAA7, AT2G32150, AT5G60630,
HWI1, SPS2, AT3G46880, AT1G09150, AT3G41979, AT3G42472, AT5G04970, AT3G28460, EXO70H7, SVP, BRXL4, TES, CBP60G, AT1G56220, AT3G50580, LEC2, AT3G46370, AT5G05050, AT4G16915, LUL1, AT5G57370, AT4G14200, CLASP, AT3G27090, AT3G20800,
AT2G19060, BT2, AT1G47570, AT3G13857, CYP78A8, AT1G08985, AT4G38930, OPT9, AT5G42110, NAC020, RVE8, AT5G47290, AT3G22410, AT3G13980, AT1G43040, AT2G45870, ETO1, AT1G76770, DHS2, ATHB-15, AT3G49160, AT2G31271, HIPL2, SCPL51, AT1G53780,
AT3G24490, MYB86, AT3G44705, AT3G13820, PKp3, AKN2, GA2OX4, AT1G62890, AT5G09300, AT5G37670, UMAMIT15, AT3G56900, AT4G02170, AT5G19050, AT4G03405, CPL3, KEA3, AT5G45670, AT2G20562, AT4G19910, AT2G37730, AT5G53360, ADAP, AT2G35387, AT1G47655,
AT1G63205, SDG16, AT1G03180, AT5G48830, LPP4, AT1G30940, AT3G13480, AT5G35738, AT1G12411, AT1G53710, FLN1, AT1G13240, AT4G13100, AT2G43280, CYP711A1, AT1G21990, PSEUDOSRKA, CLH2, AT3G47140, AT1G58242, SEX4, AT3G44716, VPS24.2, AT1G06170, AT4G29890,
AT3G30742, AT1G62230, HAE, GLCAK, AT1G61105, AT4G23205, MIR172b, AT2G14280, AT5G21100, ACS6, AT4G06614, AT1G51580, AT1G23880, AT5G46550, NCRK, AT2G04710, PP2-B14, RPN5B, CINV1, AT1G34575, AT2G27650, BBM, SULTR3;5, AT5G26180, AT5G37460,
AT1G43980, GRP14, AT3G57120, LBD7, AT2G05770, FIB1, AT1G48730, AT3G62350, GH3.9, AT3G53830, HAOX2, AT1G17200, DDB1A, AT3G55700, AT1G45234, AT3G28370, ORP4A, AT3G51230, AT5G40060, PIRL1, GYRB3, AT1G49650, ABCG35, IMPA-6, AT4G12410,
ERF15, CYP71B8, GSL09, AT1G30660, AT3G50650, AT5G12420, AT5G38192, NAC065, AT5G66420, AT5G24352, AT3G53310, AT1G63660, AT5G41765, CWINV5, AT1G20670, BPM3, AT5G09443, AT5G17560, AT5G24313, AT4G33120, CNGC15, AT2G02190, AT4G18380, AT1G52540, AT1G53220,
AT2G44700, PAB1, AT4G17470, AT5G01160, AT3G63340, AT2G23700, GDU2, AT1G30080, AT3G27220, AT1G63790, MIR169i, AT1G47970, AT5G35760, AT4G31760, AT3G18020, AT1G09170, AT5G24879, GSL03, AT3G58050, AT5G54045, Erv1, AT4G16240, BIL4, PSF1, AT4G01110,
AT5G54370, AT3G29305, FC1, AT2G23880, D6PKL2, DIR1, ABCB21, PDIL1-6, AT5G04320, AT5G25955, AT1G60680, ROP2, UCNL, AT1G77810, ADF5, NAC2, AT3G04715, AT4G24970, AT5G49180, AT4G34420, AT3G49340, AT1G49990, ERF104, AT1G06360, NDA2,
PPT1, AT4G39520, AT4G09965, AT3G49130, AT2G22520, AT3G21530, XIA, AT2G15130, AT5G27870, GATA1, AT4G30240, AT3G25160, FHY1, AT1G20490, AT3G22430, AT1G05562, FLC, AT2G15260, AT1G76630, AT1G64760, AT3G61660, LBD29, AT4G19800, AT3G52980, SUVH1,
RbcX2, AT3G50010, ATHB13, AT4G16150, AT3G11405, AT2G24165, AT1G76065, ATL43, AT5G07080, AT5G26760, AT4G11910, AT3G18940, RFR1, TPLATE, AT4G15260, AT4G22635, AT1G31000, AT4G13245, AT3G58290, AT3G45880, AT1G67120, OST1, G2484-1, AT1G65710, AT1G50130,
SOB3, AT5G60730, PAP7, AT5G07870, COR413IM1, AT3G58440, ORC2, NTM1, AT5G02870, HGL1, AT3G42924, RALFL27, AT4G10700, AT4G11790, AT3G59270, AT1G18340, AT3G27480, PGLCT, AT5G56865, RHS17, CYP81D5, GSTU27, AT1G59550, AT1G78420, AtIPCS1,
HVA22E, TTL, MT1B, NUC-L1, AT2G29970, WAVH2, YSL6, SUN1, AT1G74630, AT4G04200, AT1G61170, IAA18, PSK3, DELTA-TIP, FUS3, AT4G23000, PIF4, AT5G49580, AT1G64065, AT3G13432, PMR6, AT3G44610, AT2G16990, GrxC5, PTR2,
NAC062, AT1G23780, CYP86A8, AT2G12945, APS4, AT4G02000, AT3G56320, MYB54, AT3G58640, AT1G19470, AT5G06270, AT1G77910, APRL7, VAB2, MIOX5, PEI1, IBM1, AO, AT4G12670, AT1G33260, p24delta5, AT3G30122, AT5G42470, AT3G13800, AT4G16490,
AT2G47740, LCR20, AT3G17080, MES6, AT5G04920, SDG21, AT5G27885, AT1G52060, AT2G38160, IMS2, AT4G36197, TMM, AT5G35756, AT5G36930, NFXL1, AT3G22600, AT1G35840, AT5G56075, AT3G11060, AT4G23870, GAS41, RABA4C, AT1G76360, AT1G28760, AT4G08850,
WNK7, CYCB1;4, MEE27, AT2G22807, AT3G25715, AT1G13000, AT2G33370, AGL72, AT5G40490, AT5G55330, AT5G23690, AT2G28870, AT3G45500, AT5G67488, AT2G22080, AT3G22750, MTHFR1, DES-1-LIKE, AT2G45695, AT1G29680, AT4G03870, SWEET12, AT2G47830, AT1G13608, AT5G58540,
SK21, AT1G24792, GRF4, AT4G11810, AT5G09461, AT1G36120, ATCSA-1, AT4G33945, AT5G56240, AT5G13090, EDS5, AT4G13620, AT1G33785, AT5G41050, AT3G57720, AT1G09510, AT1G65940, AT2G24830, ERG28, VAMP725, CRF9, AT4G08420, AT1G49380, AT1G65385, AT2G02610,
AT5G03620, AT5G14460, AL7, CASP5, AT1G64610, AT3G29620, AT4G19620, AT5G62627, SCL1, XBAT31, EDA40, AT4G17780, AT2G41890, AT3G13410, PUM12, AT5G07570, CCD7, BSL2, PHP, AT4G11730, GT13, AT1G28250, AT5G45180, AT4G18670, AT1G14940,
AT2G23540, AT4G18590, AT2G35290, PEX3-1, AT5G67200, AT1G47910, AT2G24140, STE1, AT3G09035, NOF1, AT5G65760, AT2G32179, AMY3, GH9B6, BLOS1, AT3G23940, AT2G15160, AT1G55770, AT1G04390, ARF17, AT3G30685, SHN1, AT1G49470, AT2G38890, AT1G53980,
AT2G02440, AT1G69828, AS2, AT5G43100, ZW2, GONST2, AT1G19030, MS3, MC5, AT4G07856, AT4G39795, AT2G33440, AT1G14180, AT2G25740, UNE17, ABCG34, AT5G33420, SPHK1, AT4G08876, RPL23AB, AT5G05330, AT1G50970, AT2G32795, TBL16, AT4G23820,
IDD5, AT5G03837, cwINV4, PDE135, ZIFL2, AT5G28655, AT5G28190, NRT2.7, AT5G18650, AT1G43575, AT5G27400, NRPB1, AT5G26114, AT3G13690, CNBT1, AT4G19190, AT4G33130, AT3G43358, AT3G19508, AT5G17250, AT4G38010, AT5G08270, AT1G29290, AT4G23960, TTL1,
AT2G17280, AT3G28611, AT3G08490, AT5G54710, AT5G61910, AT5G38300, CHLI1, RPL18, EDS1, AT2G05082, bHLH071, AT3G10090, AT5G16700, PSY1R, AT3G19370, CIPK25, AT4G23720, PROPEP2, CLE1, BOR1, AT3G04500, SDG29, AT2G34590, AT2G44200, scpl31,
AT2G16385, BGAL4, AT1G19840, AT5G65650, AT2G34370, AT1G13350, EDA35, AT4G26040, AT5G17270, HIRA, AT3G17340, AT5G25630, AT1G29110, ABF2, AT5G35914, AT1G16360, AT5G53740, AT4G30990, SIP4, AT2G44710, AT2G12160, AT4G10400, AT1G52450, CML42, AT2G14950,
CSN6A, AT5G36226, RP1, AT4G22790, AT5G35555, AT5G36160, ALMT12, AGL62, AT1G70340, AT3G07210, BKI1, AT1G70640, AT3G23320, AT3G05390, AGD6, PGY1, AT3G08620, AT4G25730, GASA4, AT1G22120, RCAR1, AT1G33250, AT3G46320, AT3G10860, SnRK1.3,
AT4G19970, DAG1, AT1G61830, FBS3, NPC5, UKL5, CIPK9, AT4G14970, HBP5, AT1G34350, AT5G33398, AT3G42830, NAC012, AT5G27140, EMB3111, AT3G51730, AT3G46720, AT3G44390, AT2G28970, HVA22K, AT3G13650, BRCA2(IV), AT4G03100, PD1, ABCG18,
sks14, SIS3, SCO3, AT2G24545, ABCB5, AT4G12135, AT4G20830, AT3G18362, AT1G70360, CRF5, AT5G41761, AT2G31018, GALS3, AT3G50270, AT1G12180, TET9, BGLU29, AT3G59570, AT5G06730, AGP1, LYK3, AT2G04420, AT1G30016, AT3G50040, AT1G33090,
AT3G14780, AT1G26940, AT1G29840, MIR838, AT1G70720, AT1G65230, HINT 2, AT3G45090, AT1G66220, AT1G35270, c-NAD-MDH1, AT1G16520, IMPA-5, AT4G37950, AT5G25410, CER1, AT5G46780, AT3G21480, PMP22, BRL1, AT3G26490, AT4G22545, LTI65, APM1, AT4G06676,
SPL12, WRKY11, CPR1, AT5G42170, AT5G47380, MORF6, AT3G26511, TKL, MYB12, AT1G62480, AT1G77770, ARA12, UGT72B3, AT3G29150, AT2G36835, ELI3-2, AT3G29830, AT2G26267, ARF6, GPAT3, AT2G17490, AT1G33110, LOL1, AT3G23605, NIP1;2,
AT5G66820, AT3G27410, AT3G09750, CuAO1, AT1G15730, AT5G58830, RER1B, AT1G02260, AT3G49030, AT2G25650, AT5G52650, AT1G74780, AT1G72010, AT1G58280, PSRP2, CKL13, GATA27, AT3G46610, AT5G24593, AT5G08720, TINY2, AT3G48020, bZIP19, ABCG15, AT3G62000,
MEE22, GLR3.4, ACA4, PRF3, AT1G68220, COX10, AT1G67150, AT3G52740, AT2G24170, AT4G07706, AT3G27027, AT1G55604, U2B'', AT3G49890, AT3G05685, AT2G17170, AT2G17530, CPL1, AT1G20220, AT3G03430, AT2G19210, AT3G26350, AT3G24830, GRF3, AT5G38035,
AT1G65070, AT5G24260, PGL1, AT2G42290, AT5G64401, MPK11, AT2G31710, CDS5, AT3G25150, AT3G51915, AT3G07530, AT1G12570, MLP328, TCH2, AT2G31432, AT2G25220, OSB4, UVR3, SNC1, MPPalpha, AT3G27500, AT1G05320, AT3G10610, SVL1, AT5G54585,
AT1G67328, MLP31, AT1G10090, LCR3, SDH5, AT3G48980, AT2G28450, AT5G55010, AT1G03230, SERAT1;1, WIN1, SULTR4;2, AT2G28920, AT5G44575, AT1G06070, AT2G36720, AMT1;4, AT3G29036, AT2G30615, UBC16, AT3G42711, AT2G15240, AT4G03816, AT3G56080, CYP707A3,
GCP4, AT1G53530, AT3G43829, AT4G31640, RH36, CMT3, GA2OX8, AT1G22180, AT5G24740, MIR395f, AT2G19890, CKB1, PA200, AT1G68580, AT5G12920, AT4G13710, AT2G04170, FBH3, MIPS2, AT1G28580, AT3G57000, AT1G32530, MBR2, ZPR3, VRN5,
ACP1, AT3G56360, AT1G10588, AT5G55460, NRPB6B, RAC6, AT3G20650, AT1G63080, AT1G27150, AT1G22410, FLS2, AT2G07260, AT5G48335, CPK22, PHT3;3, YAB5, MIR867, AT1G71170, AT1G43020, AT3G62310, CYCP4;1, AT4G07525, PSBR, AT3G43870, AT5G49950,
AT4G16410, UBP11, IP5PI, AT1G12244, HLS1, HIT3, AT2G38090, AT1G34270, AT2G20250, ABCB25, OZS1, AAE13, DRT111, SHM7, AT2G26620, AT3G59180, AT1G34405, HYD1, AT1G10610, AT3G32040, ACA10, AT2G20620, AT4G33660, PTAC13, AT2G19780,
NAC047, ARD3, AT2G23270, ARR6, AT3G52500, LOJ, AGP27, PBS2, HIS1-3, AT4G25510, EXPB2, AT5G16220, AT1G42590, AT2G21640, AT1G49170, UMAMIT41, AT5G07980, AT1G33870, RALFL6, AT1G73750, iqd33, AT5G48550, AT5G18202, AT3G59630, AT4G04426,
AT4G01935, APRR4, AT4G14548, PNG1, EXO, AT3G58193, AT1G10220, AT2G15128, AT1G76980, AT3G44960, ACS9, AT1G11030, AT4G10990, AT4G08210, AT3G02610, AT1G15370, MLO2, AT3G02030, RBL10, AT5G42450, VTE1, MIR2111a, AT3G30110
